Structure: spermatocyte cell spectrosome
Species: Drosophila melanogaster
Database: Alliance of Genome Resources curated wild-type expression
Description: Spherical fusome found in spermatocyte cells.
Identifier: FBbt:00005410
Parent terms: is a spectrosome; is a male-specific anatomical entity; part of spermatid

Genes expressed here (2):
- alpha-Spec (alpha Spectrin): (spermatogenesis, immunohistochemistry) PMID:15238523
- Fas3 (Fasciclin 3): (spermatogenesis, immunohistochemistry) PMID:15238523
